hyperemia
Homo sapiens, Harmonizome dataset GeneRIF Biological Term Annotations

The presence of an increased amount of blood in a body part or an organ leading to congestion or engorgement of blood vessels. Hyperemia can be due to increase of blood flow into the area (active or arterial), or due to obstruction of outflow of blood from the area (passive or venous).. The presence of an increased amount of blood in a part or organ; engorgement. (Experimental Factor Ontology, EFO_0003822)

Set type: biological term
Association: gene-biological term associations from literature-supported statements describing functions of genes
Measurement: association by literature curation

Genes (10):
ADIPOQ, ADRB1, FASLG, GNB3, HRH1, HRH2, NOS1, NOS3, PLAT, TBXA2R
